# FRAX486

Organism: Homo sapiens
Source: Probes & Drugs

Targets (7):
- PAK3 (p21 (RAC1) activated kinase 3): inhibitor; biochemical pActivity 7.26
- PAK4 (p21 (RAC1) activated kinase 4): inhibitor; biochemical pActivity 6.11
- PAK2 (p21 (RAC1) activated kinase 2): inhibitor; biochemical pActivity 7.4
- LIMK2 (LIM domain kinase 2): biochemical pActivity 7.08; cellular pActivity 7.41
- PKN1 (protein kinase N1): biochemical pActivity 8.1
- PAK1 (p21 (RAC1) activated kinase 1): inhibitor; biochemical pActivity 8.08
- LIMK1 (LIM domain kinase 1): biochemical pActivity 7.37; cellular pActivity 7.16
